positive regulation of acute inflammatory response to antigenic stimulus
Macaca mulatta, Gene Ontology annotations

Any process that activates or increases the frequency, rate, or extent of an acute inflammatory response to an antigenic stimulus.

Identifier: GO:0002866
Synonyms: up regulation of acute inflammatory response to antigenic stimulus; up-regulation of acute inflammatory response to antigenic stimulus; upregulation of acute inflammatory response to antigenic stimulus
Parent terms: is a positive regulation of acute inflammatory response; is a positive regulation of inflammatory response to antigenic stimulus; is a regulation of acute inflammatory response to antigenic stimulus
Regulates: positively regulates acute inflammatory response to antigenic stimulus
Child terms with annotated genes: positive regulation of hypersensitivity (3)
Aspect: biological process
Evidence codes: IEA electronic annotation

Genes annotated directly (1):
- PARK7 (Parkinsonism associated deglycase): involved in, IEA

Further genes annotated to more specific terms (3):
- CCR7 (C-C motif chemokine receptor 7)
- MAMU-E (major histocompatibility complex, class I, E)
- ZP3 (zona pellucida glycoprotein 3)
